# CDIP1

Organism: Homo sapiens
Source: miEAA, miRTarBase mature

microRNAs (2):
hsa-miR-1301-3p hsa-miR-324-3p
